# cholesterol level

Organism: Homo sapiens
Source: Enrichr library OMIM Disease
Set type: genes associated with a disease
Resource: http://www.omim.org/downloads

Genes (15):
CETP CLQTL1 CLQTL2 EDN1 HDLCQ1 HDLCQ2 HDLCQ4 HDLCQ5 HMGCR LIPC LPL PCSK9 PLTP SCARB1 VNN1
